# PMC3229968__F3

Organism: Homo sapiens
Source: Harmonizome dataset PFOCR Pathway Figure Associations 2023
Set type: pathway

Deciphering the role of Nuclear FactorKB in cellular senescence (Pathway Figure Optical Character Recognition, )

Genes (7):
- MTOR (mechanistic target of rapamycin kinase)
- PDK1 (pyruvate dehydrogenase kinase 1)
- PTEN (phosphatase and tensin homolog)
- RHEB (Ras homolog, mTORC1 binding)
- SIRT1 (sirtuin 1)
- TSC1 (TSC complex subunit 1)
- TSC2 (TSC complex subunit 2)

Study: PMC3229968
Link: https://pfocr.wikipathways.org/figures/PMC3229968__F3.html
